Organism: Rattus norvegicus
Source: Gene Ontology annotations
Aspect: biological process
Evidence codes: IEA electronic annotation; ISO sequence orthology

Genes annotated directly (1):
- Nphp3 (nephrocystin 3): involved in, IEA; ISO

GO term: determination of stomach left/right asymmetry
Determination of the asymmetric location of the stomach with respect to the left and right halves of the organism.
Identifier: GO:0071909
Parent terms: is a determination of digestive tract left/right asymmetry; part of stomach development
